Gene list: decreased circulating lactate level
Species: Mus musculus (genes given as human orthologs)
Database: Harmonizome dataset MPO Gene-Phenotype Associations
Description: reduced amount of lactate in the blood which is produced from pyruvate by lactate dehydrogenase (Mammalian Phenotype Ontology, MP_0013404)
Link: http://www.informatics.jax.org/searches/Phat.cgi?id=MP:0013404
Set type: phenotype
Association: gene-phenotype associations from phenotyping studies of knockout mice
Measurement: association by various assays depending on phenotype

Genes (8):
- CEBPD (CCAAT enhancer binding protein delta)
- KLF15 (KLF transcription factor 15)
- OXCT1 (3-oxoacid CoA-transferase 1)
- PDK4 (pyruvate dehydrogenase kinase 4)
- PFKM (phosphofructokinase, muscle)
- SLC13A5 (solute carrier family 13 member 5)
- SOD2 (superoxide dismutase 2)
- UCP2 (uncoupling protein 2)
